Organism: Mus musculus
Source: MSigDB 2026.2.Mm, GO cellular component

Members (7):
- Cadps (Ca2+-dependent secretion activator)
- Kif1a (kinesin family member 1A)
- Ptprn (protein tyrosine phosphatase receptor type N)
- Slc18a2 (solute carrier family 18 (vesicular monoamine), member 2)
- Stxbp5 (syntaxin binding protein 5 (tomosyn))
- Syt4 (synaptotagmin IV)
- Syt5 (synaptotagmin V)

Gene list: GOCC_NEURONAL_DENSE_CORE_VESICLE_MEMBRANE
neuronal dense core vesicle membrane
Exact source: GO:0099012
